Signature: Ovarian_Park08_77genes
Species: Homo sapiens
Database: GeneSigDB
Description: Table W1. List of Genes Up-regulated in Short-term Survivors; 77 probe sets identified with greater than threefold expression in short than in long-term survivors (q < 15%). Two of these probe sets encode clusterin that was up-regulated 3.8-fold more in short- than in long-term survivors
Tissue: Ovarian
Study organism: Human
Platform: affy_U133Plus2
Source paper: PMID 18714397, TableW11

Genes (63):
AC068353.1, ANTXR1, ARHGAP6, BGN, BMP2K, BOC, CAMK2G, CAST, CD93, CDKN2B, CLK4, CLU, CNTN3, COL6A3, CPEB4, CRACDL, CST6, ECM2, EDIL3, EFNA5, EPB41L4A, FOXP1, GABARAPL3, GASK1B, GIMAP6,
GNG11, HTRA1, IGIP, KIT, LHFPL6, LIMCH1, LIX1, MAF, MAL, MAP3K3, MDFIC, MEIS2, MINK1, MIRLET7I, MS4A7, MX1, NEAT1, NID1, NR3C1, NXN, P4HA2, PATJ, PHLDB2, PIK3R1, PLSCR1,
PLXNA1, RGS5, RNASEL, SCARA3, SFXN1, SPARCL1, SPATS2L, SULF2, TBC1D8B, TLE4, TUBD1, ZBTB21, ZEB1
